Organism: Homo sapiens
Source: BloodGen3 blood transcription modules
Method: co-expression across 16 blood transcriptome conditions

Genes (56):
- ABHD17AP1 (ABHD17A pseudogene 1)
- ACSS1 (acyl-CoA synthetase short chain family member 1)
- ADAM7 (ADAM metallopeptidase domain 7)
- ANG (angiogenin)
- ANKMY2 (ankyrin repeat and MYND domain containing 2)
- ANKRD55 (ankyrin repeat domain 55)
- ARF2P (ARF GTPase 2, pseudogene)
- CACNA2D3 (calcium voltage-gated channel auxiliary subunit alpha2delta 3)
- CCL3L3 (C-C motif chemokine ligand 3 like 3)
- CHORDC1 (cysteine and histidine rich domain containing 1)
- CMAHP (cytidine monophospho-N-acetylneuraminic acid hydroxylase, pseudogene)
- CXCR3 (C-X-C motif chemokine receptor 3)
- DENND11 (DENN domain containing 11)
- DHRS4 (dehydrogenase/reductase 4)
- EAF2 (ELL associated factor 2)
- ECI2 (enoyl-CoA delta isomerase 2)
- EEF1AKMT3 (EEF1A lysine methyltransferase 3)
- EEIG2 (EEIG family member 2)
- ENPP4 (ectonucleotide pyrophosphatase/phosphodiesterase 4)
- FLJ43093
- GLRX2 (glutaredoxin 2)
- GRHPR (glyoxylate and hydroxypyruvate reductase)
- GZMM (granzyme M)
- HGD (homogentisate 1,2-dioxygenase)
- HIKESHI (heat shock protein nuclear import factor hikeshi)
- LOC389672
- LOC647037
- LOC728635
- LOC731950
- LYSMD4 (LysM domain containing 4)
- HS.31532
- HS.552082
- HS.568741
- MS4A14 (membrane spanning 4-domains A14)
- MYB (MYB proto-oncogene, transcription factor)
- NCR3 (natural cytotoxicity triggering receptor 3)
- NFKBIE (NFKB inhibitor epsilon)
- NSMF (NMDA receptor synaptonuclear signaling and neuronal migration factor)
- NUDT18 (nudix hydrolase 18)
- OSGEP (O-sialoglycoprotein endopeptidase)
- PSMD10 (proteasome 26S subunit, non-ATPase 10)
- PUDP (pseudouridine 5'-phosphatase)
- PYROXD2 (pyridine nucleotide-disulphide oxidoreductase domain 2)
- RDH14 (retinol dehydrogenase 14)
- SLC25A4 (solute carrier family 25 member 4)
- STT3B (STT3 oligosaccharyltransferase complex catalytic subunit B)
- TADA1 (transcriptional adaptor 1)
- TFPT (TCF3 fusion partner)
- TOMM5 (translocase of outer mitochondrial membrane 5)
- XXYLT1 (xyloside xylosyltransferase 1)
- YEATS4 (YEATS domain containing 4)
- ZBTB16 (zinc finger and BTB domain containing 16)
- ZNF142 (zinc finger protein 142)
- ZNF274 (zinc finger protein 274)
- ZNF593 (zinc finger protein 593)
- ZNF615 (zinc finger protein 615)

Module: M15.3 Gene transcription
Module aggregate: A2
